Gene set: regulation of protein deneddylation (GO:0060625)
Species: Drosophila melanogaster
Database: FlyEnrichr library GO Biological Process GeneRIF Predicted zscore
Set type: genes predicted for the term from their co-expression with genes already linked to it

Genes (64):
aph-1, Art1, asl, atms, aurB, borr, Bub3, Caf1-55, cav, Cdk1, Cep135, CSN1b, CSN3, CSN6, CSN8, CycC, Dcp-1, dUTPase, eff, elgi, gammaTub23C, Gas41, Gen, Grip75, HDAC1,
HDAC3, Hel25E, Hen1, His2Av, holn1, HP1c, HP4, Hpf1, icln, Kdm4A, Kebab, M1BP, mago, mei-S332, MRG15, Nlp, pch2, polo, pont, PQBP1, Rcd-1, Ref1, rept, rumi, san,
Sce, SkpA, Smn, Snr1, Spc25, Su(fu), Su(var)205, sub, tant, TFAM, Uba2, UbcE2M, Wdr82, wls
